Compound: Fluoro-Willardiine
Species: Homo sapiens
Database: Probes & Drugs

Targets (9):
- CYP1A2 (cytochrome P450 family 1 subfamily A member 2): biochemical pActivity 4.5
- FFP: biochemical pActivity 4.25
- GRIA1 (glutamate ionotropic receptor AMPA type subunit 1): agonist; cellular pActivity 7.12
- GRIA2 (glutamate ionotropic receptor AMPA type subunit 2): agonist; cellular pActivity 6.96
- GRIA3 (glutamate ionotropic receptor AMPA type subunit 3): agonist; cellular pActivity 4.68
- GRIA4 (glutamate ionotropic receptor AMPA type subunit 4): agonist; cellular pActivity 6.52
- GRIK1 (glutamate ionotropic receptor kainate type subunit 1): cellular pActivity 5.86
- GRIK5 (glutamate ionotropic receptor kainate type subunit 5): cellular pActivity 5.74
- KDM4E (lysine demethylase 4E): biochemical pActivity 4.45
